Organism: Homo sapiens
Source: CellMarker 2.0
Tissue: Colon
Condition: normal

Marker genes (1):
- PTPRC (protein tyrosine phosphatase receptor type C): reported as CD45; experiment (PMID 30814735)

Cell type: Immune cell, Colon
Cell Ontology: CL:0000738
Papers: Colonic epithelial cell diversity in health and inflammatory bowel disease. Nature 2019 (PMID 30814735)
